Organism: Homo sapiens
Source: ChEA3 tissue library, breast
Content: genes co-expressed with the factor in samples of this tissue

Co-expressed genes (300):
OR1S2, ARF1P3, SRRM4, SLC25A6P1, RP11-336N8.2, RP11-767C4.1, RP4-593M8.1, PPP2R2B, SLC29A4P1, GPHB5, USP17L5, PHOX2A, HSD3BP1, CFAP57, SLX9P3, RP11-641A6.8, SPATA31C1, OR13J1, SCN2B, FAM153CP, ERVFRD-3, RP11-374M1.10, RP11-160N1.8, PAICSP3, STOML1,
CACNA1G, RPL23AP83, C20orf202, RP4-673D20.3, RP11-136I13.1, OR5M3, RP11-368M16.6, ERVW-2, SLC6A18, CLIC4P3, REM2, RP11-139E19.2, RP11-158C21.2, TMEM38A, GLRA4, ACTL7A, SLC22A25, SLC25A5P9, RP5-1014O16.1, KRT18P14, OR7A10, IL27, FKBP4P7, SNX18P9, KASH5,
CD300C, SLC22A11, MYO1H, RP11-566K19.8, OR2J3, HTR1A, JPH3, RP11-113D6.3, AC114783.1, RP4-620E11.5, RPL30P6, OR10H5, RP11-388E23.3, KCNV2, GS1-388B5.3, PITX3, TSEN15P3, RPL12P45, GK2, FXYD2, GOLGA2P4, RP11-788A1.1, MAGEE2, OR5F2P, IGHV3-54,
OR10B1P, LCN8, RP11-643N23.2, ZACNP1, AC016696.1, WBP1LP11, TOMM22P3, BHLHE23, H1-7, AC006326.3, RP11-12D5.3, FKBP4P8, SYF2P1, RP11-347H15.6, PRSS3P5, ZAN, CTBP2P3, RP11-457P14.6, PPY, IFNA5, KRTAP12-4, KRTAP9-12P, FTLP16, RPL23AP3, RAB6B,
RP11-758I14.2, RPL17P35, SDHCP1, OR7E97P, NAP1L4P2, RPL12P40, SOX21, RP1-144C9.2, KRTAP10-12, SLC66A2P1, OR51A5P, ADGRB2, TRBV7-2, RP6-29D12.2, PRM3, KRT3, CYCSP40, MYBPC3, RP11-350E12.5, CNN2P1, HRK, TSEN2P1, LETM1P2, CHCHD4P5, OR6C75,
CTD-2195M18.2, CFL1P8, MTND4P8, FGD2, RPL6P2, HMGN2P21, AC005255.6, CHCT1, DGKG, CNIH2, DNAH17, KRT35, PSMA3P1, TEX44, SCRT1, DEFT1P, TMEM59L, CYCSP44, TRBV29OR9-2, GSTM2P1, GEMIN8P3, PRM2, CTD-2021A8.2, EGLN1P1, PAICSP2,
TRGV5P, OR7H1P, ZNRF4, RABGEF1, RP11-320P11.1, LUZP2, NKX6-1, FAR2P4, C11orf87, RP11-832N8.1, FAM25BP, CDH16, PROK1, ASIP, CDRT15, SLC5A11, RP11-328P23.2, MAPKAPK5P1, RP11-535I24.2, RP11-216M21.8, RPL12P18, RPL36AP33, RP11-629P16.1, OR6L1P, BSN,
LRRC3C, AL356806.3, TARS2P1, OR2AG2, CYP11B2, MRPS17P1, TRBV10-3, SPATA31F3, ATP6V1E1P1, DMRTA2, TNP2, ABC12-47964100C23.1, WDR87, OR51T1, TNIP3, KIR2DS4, HDIP1, TNFRSF8, DPF1, SIGLEC20P, CTD-2571E19.3, SUPT20HL1, RP11-1166P10.6, NYNRIN, KIF4B,
SLC6A2, SAGE3P, RPL7L1P1, OR7E19P, MBL3P, CD40, TMEM35A, OR8D2, IFNLR1, RPSAP65, TCP10L3, SOX3, TRIM60P19, RP4-756H11.4, MAG, RP11-402P6.9, RP11-203F10.1, APOBR, OR7E154P, OR9Q2, RP11-555K2.2, OR51V1, RPL23AP72, OR14K1, ELAVL4,
ESPNL, FTLP4, LEFTY2, RILPL2, TRBV20OR9-2, PLA2G4D, YPEL4, RHBG, RP11-340I6.5, RUNDC3B, TRAV12-2, RP11-415K20.1, RP11-814E24.3, ASMT, RPL12P43, RPS17P8, RPL12P11, ZNF813, RPN1, OR2Y1, RP11-146D12.5, CICP11, TRBC1, CDV3P1, GPR148,
RP11-561N12.5, RPL35AP35, GHRHR, SLC25A47P1, ASIC2, H1-8, OR10H1, MAFA, GPC5, CTD-2026D23.1, DBX1, ZSCAN1, RP11-364M6.1, NTRK1, AC012354.8, TMEM17, C9orf152, NPAS4, DKKL1P1, CTD-2267D19.7, HSPB9, TEX13D, QRFP, CCM2L, GAST,
RP11-1109M24.13, DOCK11P1, OR11M1P, IGHV1-24, GOLGA6L7, PHKG1P2, DMC1, OR8R1P, RP11-402P6.15, RP11-613E4.5, OR2T35, TMEM179, SOBP, RP1-319M7.2, AC008132.13, NXF2B, MACROD2, RP11-77O7.1, GOLGA2P8, RPL23AP41, ZNF584, TEX26, GPR142, RP11-216M21.4, RP11-497H16.7

Transcription factor: ZNF536 (zinc finger protein 536)
